# syndromic X-linked intellectual disability Cabezas type

Organism: Homo sapiens
Source: Rat Genome Database disease ontology annotations
Evidence codes: IAGP association of genotype and phenotype

A syndromic X-linked intellectual disability characterized by intellectual deficit, muscle wasting, short stature, hypogonadism, and abnormal gait, with variable occurrence of prominent lower lip, kyphosis, joint hyperextensibility, tremor, decreased fine motor coordination and impaired speech that has material basis in mutation in the CUL4B gene on chromosome Xq24.

Genes annotated directly (1):
- CUL4B (cullin 4B): IAGP from ClinVar; IAGP from OMIM; IAGP from ClinVar PMID:17236139; 3 more

Identifier: DOID:0060822
Synonyms: Cabezas syndrome; Cabezas syndrome; syndromic X-linked mental retardation 15; Cabezas X-Linked Mental Retardation Syndrome; CUL4B-RELATED X-LINKED INTELLECTUAL DISABILITY; mental retardation, X-linked, syndromic 15 (Cabezas type); MRSS
Parent terms: is a syndromic X-linked intellectual disability; is a hypogonadism; is a Growth Disorders
